TYRPHOSTIN AG 555
Homo sapiens, DGIdb

Targets (19):
- ALOX15 (arachidonate 15-lipoxygenase): DTC
- BAZ2B (bromodomain adjacent to zinc finger domain 2B): DTC
- CBX1 (chromobox 1): DTC
- CYP1A2 (cytochrome P450 family 1 subfamily A member 2): DTC
- CYP2C19 (cytochrome P450 family 2 subfamily C member 19): DTC
- CYP2D6 (cytochrome P450 family 2 subfamily D member 6 (gene/pseudogene)): DTC
- CYP3A4 (cytochrome P450 family 3 subfamily A member 4): DTC
- EHMT2 (euchromatic histone lysine methyltransferase 2): DTC
- HIF1A (hypoxia inducible factor 1 subunit alpha): DTC
- HPGD (15-hydroxyprostaglandin dehydrogenase): DTC
- HSD17B10 (hydroxysteroid 17-beta dehydrogenase 10): DTC
- HSP90AA1 (heat shock protein 90 alpha family class A member 1): DTC
- HSP90AB1 (heat shock protein 90 alpha family class B member 1): DTC
- JAK2 (Janus kinase 2): DTC
- KDM4A (lysine demethylase 4A): DTC
- KDM4E (lysine demethylase 4E): DTC
- MPHOSPH8 (M-phase phosphoprotein 8): DTC
- POLH (DNA polymerase eta): DTC
- RECQL (RecQ like helicase): DTC
